# MP:0004047 abnormal milk composition

Organism: Mus musculus
Source: Enrichr library MGI Mammalian Phenotype 2017
Set type: genes associated with a phenotype

Genes (18):
Afap1, B4galt1, Btn1a1, Csn1s1, Csn2, Csn3, Dgat1, Gpat4, Igfbp7, Jchain, Lalba, Mfge8, Plin2, Slc30a4, Xdh, Thrsp, Wap, Xiap
